GO term: perichromatin fibrils
Species: Homo sapiens
Database: Gene Ontology annotations
Description: Structures of variable diameter visible in the nucleoplasm by electron microscopy, mainly observed near the border of condensed chromatin. The fibrils are enriched in RNA, and are believed to be sites of pre-mRNA splicing and polyadenylylation representing the in situ form of nascent transcripts.
Identifier: GO:0005726
Parent terms: is a cellular anatomical structure; part of nuclear chromosome; part of chromatin
Aspect: cellular component
Evidence codes: IDA direct assay; IEA electronic annotation

Genes annotated directly (3):
- CPSF6 (cleavage and polyadenylation specific factor 6): located in, IDA PMID:17267687
- DHX9 (DExH-box helicase 9): located in, IDA PMID:10198287
- NUFIP1 (nuclear FMR1 interacting protein 1): located in, IDA PMID:12941608

Genes annotated directly: located in, IEA (4):
- SRSF2 (serine and arginine rich splicing factor 2)
- TRIM24 (tripartite motif containing 24)
- TARDBP (TAR DNA binding protein)
- SMARCA4 (SWI/SNF related BAF chromatin remodeling complex subunit ATPase 4)
